Gene list: Bernard-Soulier Syndrome
Species: Homo sapiens
Database: Harmonizome dataset DisGeNET Gene-Disease Associations
Description: OMIM mapping confirmed by DO. [SN]. (Human Disease Ontology, DOID_2217)
Link: https://www.disgenet.org/browser/0/1/0/C1856447
Set type: disease
Association: gene-disease associations curated from genetic association studies
Measurement: genetic association by data aggregation from genome-wide association and other genetic association studies

Genes (45):
- ABCB6 (ATP binding cassette subfamily B member 6 (LAN blood group))
- ADIPOQ (adiponectin, C1Q and collagen domain containing)
- AHSA1 (activator of HSP90 ATPase activity 1)
- AIMP2 (aminoacyl tRNA synthetase complex interacting multifunctional protein 2)
- C3 (complement C3)
- C4BPA (complement component 4 binding protein alpha)
- CARD14 (caspase recruitment domain family member 14)
- CASP1 (caspase 1)
- CHRNE (cholinergic receptor nicotinic epsilon subunit)
- CRK (CRK proto-oncogene, adaptor protein)
- F11 (coagulation factor XI)
- F2 (coagulation factor II, thrombin)
- FBLN1 (fibulin 1)
- FGFR2 (fibroblast growth factor receptor 2)
- FN1 (fibronectin 1)
- GP1BA (glycoprotein Ib platelet subunit alpha)
- GP1BB (glycoprotein Ib platelet subunit beta)
- GP5 (glycoprotein V platelet)
- GP9 (glycoprotein IX platelet)
- GRAP2 (GRB2 related adaptor protein 2)
- IL1B (interleukin 1 beta)
- IL4R (interleukin 4 receptor)
- ITGA2 (integrin subunit alpha 2)
- ITGA2B (integrin subunit alpha 2b)
- ITGB1 (integrin subunit beta 1)
- ITGB3 (integrin subunit beta 3)
- LGALS8 (galectin 8)
- MAPK1 (mitogen-activated protein kinase 1)
- MAPK14 (mitogen-activated protein kinase 14)
- MYH9 (myosin heavy chain 9)
- NLRP3 (NLR family pyrin domain containing 3)
- PF4 (platelet factor 4)
- POLDIP2 (DNA polymerase delta interacting protein 2)
- PRB2 (proline rich protein BstNI subfamily 2)
- PRDX2 (peroxiredoxin 2)
- PRNP (prion protein (Kanno blood group))
- QRSL1 (glutaminyl-tRNA amidotransferase subunit QRSL1)
- RNF19A (ring finger protein 19A, RBR E3 ubiquitin protein ligase)
- RYR1 (ryanodine receptor 1)
- SEPTIN5 (septin 5)
- THPO (thrombopoietin)
- TPO (thyroid peroxidase)
- TRAP
- VWF (von Willebrand factor)
- XYLT1 (xylosyltransferase 1)
